Primitive erythroid-cell lineage, Embryo
Mus musculus, CellMarker 2.0

Papers: The single-cell transcriptional landscape of mammalian organogenesis. Nature 2019 (PMID 30787437)
Tissue: Embryo
Condition: normal

Marker genes (4):
- Hba-a1 (hemoglobin alpha, adult chain 1): experiment (PMID 30787437)
- Hba-x (hemoglobin X, alpha-like embryonic chain in Hba complex): experiment (PMID 30787437)
- Hbb-bh1 (hemoglobin Z, beta-like embryonic chain): experiment (PMID 30787437)
- Hbb-y (hemoglobin Y, beta-like embryonic chain): experiment (PMID 30787437)
